GO term: protein localization to basolateral plasma membrane
Species: Bos taurus
Database: Gene Ontology annotations
Description: Any process in which a protein is transported to, or maintained in, basolateral regions of the plasma membrane.
Identifier: GO:1903361
Synonyms: basolateral protein localization; protein localisation in basolateral plasma membrane; protein localisation to basolateral plasma membrane; protein localization in basolateral plasma membrane
Parent terms: is a protein localization to membrane; is a protein localization to cell periphery
Aspect: biological process
Evidence codes: ISS sequence or structural similarity

Genes annotated directly (1):
- AP4M1 (adaptor related protein complex 4 subunit mu 1): involved in, ISS
